Organism: Homo sapiens
Source: ChEA3 tissue library, skin
Content: genes co-expressed with the factor in samples of this tissue

Co-expressed genes (300):
TRBJ2-2, VPS26AP1, MARK3P3, TRBJ2-1, AC012671.2, MTND2P17, CTAGE1, HIGD1AP9, PGAM1P7, CLDN20, BTF3P6, CCNT2P1, AC018892.3, MTND2P23, TRBJ2-2P, SNRPGP8, RPL13AP17, PCDHGA8, BEND6, DZIP1, GLUD1P5, FABP5P12, RP4-675G8.3, AC009945.4, OR10Y1P,
CCDC82, TYW5, DCUN1D2, MTND2P32, RP5-837I24.5, MTND2P26, ATXN2, RPS15AP6, VPS53, TPTE2P5, SIRAL1, TBX5, ABHD1, AL049794.1, DPY19L1P1, CRYZ, FCRL2, CCDC200, SAMD8, CIROZ, TBXA2R, AC111200.2, RP11-77H9.1, POLI, SULT2A1,
BEND2, UACA, CLNK, NLRP12, MTND6P12, MPHOSPH10, SUMO1, SLC36A2, ATP6V0D2, PLEKHD1, PTS, CDH12, LINC03042, SNX30, AP1B1P1, CTB-88F18.3, SNX14, RP11-333E13.4, SEPTIN7, ARSK, ZIM3, MTND2P12, RP11-229P13.2, KLB, SLC19A4P,
POLN, MTCO1P25, AC016712.1, CTD-2510F5.6, CACNG8, PRR19, KLRG1, PSPN, FAM9B, CYP1A2, CIBAR1P2, CCN6, KCNG4, IARS2P1, MYT1L, PHKA1, ELOCP2, TAS2R4, CEACAM22P, RP11-566K19.12, FRRS1L, KCNJ14, ZNF382, CDC73, BANF2,
GOLGA6L3P, RP11-504P24.5, AC007040.11, BNIP3P28, GOLIM4, NPFFR1, OR51E2, ZNF790, TSHZ3, BEND7, HAMP, PPP5D1P, RPL12P16, CCDC198, ZNG1F, TTC16, CLK4, SH2D6, ANKRD30B, HMGB1P8, PCDHA9, DACT3, AP003068.18, MTCYBP4, NKAPD1,
CFAP97D1, CYP7A1, DNAJC16, Z97634.3, AC110926.4, LSM11, HSD17B13, SPATA1, SETP1, SCIMP, APPL2, SLC52A1, ZNF774, PRND, WDR31, CTC-281F24.3, ZNF169, CTD-2521M24.4, CTCFL, GP2, MTFMT, ZNF713, UTP11, ZYG11B, CYP3A43,
CD300LG, RP11-15B24.5, RP11-1H15.1, STMND1, ST8SIA5, TASL, ACBD7, C1orf146, SPATA31C1, PRR27, XKR5, TRPV1, GDNF, MKRN9P, RP11-15G8.1, SVOP, NUGGC, RP11-74M13.4, PDCD6IPP2, IYD, ZNF674, ZNF786, UNGP1, LRRC74B, AC156455.2,
FAM9C, TLL2, RP5-1000K24.2, RNPC3, IL10, ZNF599, ETFBKMT, ZEB1, G6PC2, TMPRSS11BNL, FCAR, DGKB, TRIM73, CABP4, FAM227A, UNC13C, SPIB, PDGFC, ZNF665, RP11-364B6.2, DIRAS2, FBXO24, FAM221A, SMN2, DAB1,
TFR2, PLAGL1, MISO1, SNTG1, DFFB, PRKRA, RRN3P3, DNAJC22, ADH4, RP11-169L17.3, NAP1L6P, HCAR1, DRC8, AC129778.2, MDS2, RCBTB1, BP-2189O9.2, TCF23, PPP1R12A, PBX3, FUT2BP, LDHBP1, MEFV, RP11-58E21.1, RP11-270M14.1,
AGBL4, RP11-23E10.4, PAN3, TMEM169, ATP2B1, ZNF843, KIF6, GEMIN6, BTNL9, CTRC, PLA2G2C, KNG1, COL28A1, CA5A, FRG1JP, EFCAB5, ADAM3A, RP11-1017G21.3, ZNF556, KCNK3, LCA5L, LRRC2, GALR1, TSLIG3C, PTCHD1,
CEP76, ZSCAN22, YY2, KLHL8, SAG, ASB18, WBP2NL, ZNF620, CIBAR1, EYS, RGR, AC019109.1, ZNF7, RP11-44D5.1, ZNF383, RP1-217P22.2, ZC3H14, SIM2, ZFP14, CHST6, CFAP92, CCDC62, CDC20B, GRK4, RP13-580B18.1,
SLC26A8, LRRD1, PDE7B, KCTD19, LUZP2, CHAF1B, NCMAP, BCL2L15, THAP6, CDH15, AC010886.2, NOS2P3, ZNF396, AC073065.3, OPRD1, MALSU1, NMT2, CEP170, RP11-586D19.1, PDZD7, NALF1, F2RL3, DHODH, RBM22P2, NFYB

Transcription factor: SATB2 (SATB homeobox 2)
